# Impaired sensitivity to thyroid hormone

Organism: Homo sapiens
Source: Human Phenotype Ontology gene annotations

Reduced sensitivity of end organs to thyroid hormone characterized by elevated serum levels of free thyroid hormone with nonsuppressed thyroid stimulating hormone.

Genes with this phenotype in their diseases (2):
- THRA (thyroid hormone receptor alpha): congenital nongoitrous hypothyroidism 6 (OMIM:614450)
- THRB (thyroid hormone receptor beta): selective pituitary thyroid hormone resistance (OMIM:145650); thyroid hormone resistance, generalized, autosomal recessive (OMIM:274300); thyroid hormone resistance, generalized, autosomal dominant (OMIM:188570, 2/2)

Identifier: HP:0002930
Synonyms: Elevated serum levels of free thyroid hormone with nonsuppressed TSH; End-organ unresponsiveness to thyroid hormone; Resistance to thyroid hormone; Thyroid hormone receptor defect; Thyroid hormone resistance
Parent terms: is a Abnormality of thyroid physiology
